# tyrosinemia type III pathway

Organism: Homo sapiens
Source: Rat Genome Database Pathway Ontology annotations
Evidence codes: EXP inferred from experiment

Type III tyrosinemia results from defects in the 4-hydroxyohenylpyruvate dioxygenase (HPD) enzyme that catalyzes the second step in the tyrosine degradation pathway.

Genes annotated directly: EXP from SMPDB (18):
- ABCB1 (ATP binding cassette subfamily B member 1)
- ABCC1 (ATP binding cassette subfamily C member 1 (ABCC1 blood group))
- ABCC2 (ATP binding cassette subfamily C member 2)
- ABCG2 (ATP binding cassette subfamily G member 2 (JR blood group))
- FAH (fumarylacetoacetate hydrolase)
- FARSA (phenylalanyl-tRNA synthetase subunit alpha)
- FARSB (phenylalanyl-tRNA synthetase subunit beta)
- GOT1 (glutamic-oxaloacetic transaminase 1)
- GSTZ1 (glutathione S-transferase zeta 1)
- HGD (homogentisate 1,2-dioxygenase)
- HPD (4-hydroxyphenylpyruvate dioxygenase)
- IL4I1 (interleukin 4 induced 1)
- PAH (phenylalanine hydroxylase)
- SLCO1B3 (solute carrier organic anion transporter family member 1B3)
- TAT (tyrosine aminotransferase)
- TUBA1B (tubulin alpha 1b)
- TUBB1 (tubulin beta 1 class VI)
- YARS1 (tyrosyl-tRNA synthetase 1)

Identifier: PW:0001610
Synonyms: tyrosinemia type III disease pathway
Parent terms: is a tyrosinemia pathway
